Organism: Homo sapiens
Source: Enrichr library lncHUB lncRNA Co-Expression
Set type: genes whose expression correlates most with the named gene across public RNA-seq samples
Resource: https://amp.pharm.mssm.edu/lnchub/

Genes (100):
ALKBH2 ALKBH7 ANKRD13C-DT ARIH2OS ATP5MC1 BANF1 BOLA2B C19orf73 C6orf136 C8orf82 CATSPERH CCDC142 CCDC167 CCDC51 CDPF1 CHCHD5 CLDND2 COMMD4 COX5B CSNK2B CUTA DNAJC30 DNPH1 DPM3 DXO
EHMT2 EMC6 ETV2 EXOSC4 FKBPL FMC1 GLI4 GPANK1 GTF2H4 HEXIM2 HIGD2A INO80B LSM2 LYRM4 MBLAC1 MEA1 MECR METTL23 MLST8 MON1A MOSPD3 MRPL12 MRPL2 MRPL24 MRPL38
MRPL53 MRPS11 MRPS18A MRPS18B MTX1 NAA38 NCBP2AS2 NDUFA3 NDUFA7 NDUFAF8 NDUFB7 NDUFB9 NDUFS8 NELFE NFKBIL1 NHP2 NTHL1 OXLD1 PAM16 PARS2 PEX39 PFDN6 PGP POLR2J POP5
PYCR3 RNF5 RPP21 RPUSD2 SAC3D1 SGF29 SIRT5 SLC33A2 SNRPC TAF6L THAP8 TIMM10 TMEM223 TRIM39-RPP21 UBL7 UFSP1 USE1 VPS52 ZBTB9 ZFPL1 ZMAT5 ZNF408 ZNF691 ZNHIT1 ZNHIT2

Gene list: DDX39B-AS1
